Organism: Gallus gallus
Source: Gene Ontology annotations
Aspect: biological process
Evidence codes: IEA electronic annotation; IMP mutant phenotype

Genes annotated directly (2):
- MUSTN1 (musculoskeletal, embryonic nuclear protein 1): involved in, IMP PMID:34536390
- MEGF10 (multiple EGF like domains 10): involved in, IEA

GO term: skeletal muscle satellite cell proliferation
The multiplication or reproduction of satellite cells, resulting in the expansion of the cell population. Satellite cells are quiescent cells that are located between the basal lamina and the plasmalemma of the muscle fiber, which are the main contributors to postnatal muscle growth. In adult muscle, satellite cells become activated to divide and differentiate in response to muscle damage.
Identifier: GO:0014841
Parent terms: is a skeletal muscle cell proliferation
